Gene set: regulation of terminal button organization (GO:2000331)
Species: Drosophila melanogaster
Database: FlyEnrichr library GO Biological Process 2018
Set type: genes annotated to a Gene Ontology biological process

Genes (25):
- Ada2b (transcriptional Adaptor 2b)
- Aplip1 (APPL-interacting protein 1)
- Atg1 (Autophagy-related 1)
- CASK (CASK)
- CG6048 (uncharacterized protein)
- gig (gigas)
- hiw (highwire)
- Lrrk (Leucine-rich repeat kinase)
- ND-20 (NADH dehydrogenase (ubiquinone) 20 kDa subunit)
- Nlg2 (Neuroligin 2)
- Nrx-1 (Neurexin 1)
- Nup75 (Nucleoporin 75kD)
- p38b (p38b MAP kinase)
- ppk30 (pickpocket 30)
- S6k (Ribosomal protein S6 kinase)
- Sod1 (Superoxide dismutase 1)
- spas (spastin)
- TBPH (TAR DNA-binding protein-43 homolog)
- Ten-a (Tenascin accessory)
- Ten-m (Tenascin major)
- Thor (thor)
- Tip60 (Tat interactive protein 60kDa)
- mTor (mechanistic Target of rapamycin)
- Tsc1 (Tsc1)
- wnd (wallenda)
